# negative regulation of vasoconstriction

Organism: Mus musculus
Source: Gene Ontology annotations
Aspect: biological process
Evidence codes: IEA electronic annotation; IMP mutant phenotype; ISO sequence orthology; ISS sequence or structural similarity

Any process that stops, prevents, or reduces the frequency, rate or extent of vasoconstriction.

Genes annotated directly (9):
- Adm (adrenomedullin): involved in, IEA; ISO
- Ahr (aryl-hydrocarbon receptor): involved in, IMP PMID:14644620
- Bmpr2 (bone morphogenetic protein receptor type 2): involved in, IMP PMID:18552156
- Itga4 (integrin alpha 4): involved in, ISS; ISO
- Itga9 (integrin alpha 9): involved in, ISS; IEA; ISO
- Itgb1 (integrin beta 1 (fibronectin receptor beta)): involved in, ISS; IEA; ISO
- Lep (leptin): involved in, ISO; IEA
- Mmp2 (matrix metallopeptidase 2): involved in, ISO; IEA
- Svep1 (sushi, von Willebrand factor type A, EGF and pentraxin domain containing 1): involved in, ISS; IEA; ISO

Genes annotated directly: involved in, ISO (6):
Mtnr1b, Nos1, Apln, Dusp5, Hif1a, Cx3cl1

Further genes annotated to more specific terms (5):
- Arhgap42 (Rho GTPase activating protein 42)
- C3 (complement component 3)
- Dock4 (dedicator of cytokinesis 4)
- Dock5 (dedicator of cytokinesis 5)
- Stub1 (STIP1 homology and U-Box containing protein 1)

Identifier: GO:0045906
Synonyms: down regulation of vasoconstriction; down-regulation of vasoconstriction; downregulation of vasoconstriction
Parent terms: is a regulation of vasoconstriction; is a negative regulation of multicellular organismal process
Regulates: negatively regulates vasoconstriction
Child terms with annotated genes: negative regulation of vascular associated smooth muscle contraction (5)
